# Psme4

Organism: Mus musculus
Source: miEAA, miRTarBase mature

microRNAs (5):
- mmu-miR-9-5p
- mmu-miR-19b-3p
- mmu-miR-301b-3p
- mmu-miR-15a-5p
- mmu-let-7b-5p
